# MLN-8054

Organism: Homo sapiens
Source: DSigDB
Evidence: kinase inhibitor profiling, Kinome Scan panel

Targets (23):
- ABL1 (ABL proto-oncogene 1, non-receptor tyrosine kinase): Kd 750.0 nM; Kd 630.0 nM; Kd 510.0 nM; Kd 1000.0 nM
- AURKA (aurora kinase A): Kd 6.5 nM
- AURKB (aurora kinase B): Kd 43.0 nM
- AURKC (aurora kinase C): Kd 26.0 nM
- AXL (AXL receptor tyrosine kinase): Kd 440.0 nM
- BLK (BLK proto-oncogene, Src family tyrosine kinase): Kd 68.0 nM
- EPHA2 (EPH receptor A2): Kd 370.0 nM
- EPHA4 (EPH receptor A4): Kd 420.0 nM
- EPHA6 (EPH receptor A6): Kd 580.0 nM
- EPHA7 (EPH receptor A7): Kd 1000.0 nM
- EPHB1 (EPH receptor B1): Kd 330.0 nM
- EPHB4 (EPH receptor B4): Kd 560.0 nM
- FGR (FGR proto-oncogene, Src family tyrosine kinase): Kd 220.0 nM
- FLT1 (fms related receptor tyrosine kinase 1): Kd 1000.0 nM
- LCK (LCK proto-oncogene, Src family tyrosine kinase): Kd 590.0 nM
- MERTK (MER proto-oncogene, tyrosine kinase): Kd 730.0 nM
- PLK4 (polo like kinase 4): Kd 410.0 nM
- SRC (SRC proto-oncogene, non-receptor tyrosine kinase): Kd 800.0 nM
- STK17A (serine/threonine kinase 17a): Kd 190.0 nM
- STK17B (serine/threonine kinase 17b): Kd 8.1 nM
- TEC (tec protein tyrosine kinase): Kd 730.0 nM
- TEK (TEK receptor tyrosine kinase): Kd 300.0 nM
- YES1 (YES proto-oncogene 1, Src family tyrosine kinase): Kd 260.0 nM
